Set: DNA strand elongation
Species: Homo sapiens
Database: Harmonizome dataset GO Biological Process Annotations 2023
Description: The DNA metabolic process in which a DNA strand is synthesized by adding nucleotides to the 3' end of an existing DNA stand. (Gene Ontology, GO_0022616)
Link: http://amigo.geneontology.org/amigo/term/GO_0022616
Set type: biological process
Association: gene-biological process associations from curated gene annotations
Measurement: association by literature curation

Genes (13):
DCLRE1B, MCM3, MCM4, MCM7, MRE11, NBN, POLA1, POLD2, POLD3, RAD50, RFC3, RFC4, TERT
